Gene set: NCI-H1836
Species: Homo sapiens
Database: Enrichr library DepMap CRISPR GeneDependency CellLines 2023
Set type: genes whose CRISPR knockout reduces the fitness of a cancer cell line
Resource: https://depmap.org/

Genes (269):
BTBD7, EMC4, SIGLEC11, ANTKMT, SMARCA4, TADA3, HEATR3, CYC1, ZNRD2, RING1, VOPP1, SLC25A33, H1-2, CACNB3, HNRNPR, PHF12, ZFC3H1, TADA2A, PRR7, KRAS, CEP131, ADSS2, KMT2A, KIFBP, MYBL2,
CEPT1, VTI1B, CHD8, HM13, RUNX2, SLC33A1, TSC22D2, PDCD6, WDR83OS, SPCS1, GOLGA8R, PTBP1, TIMM8A, MANF, H2BC26, DGCR6, METTL15, PSPC1, ATP5MG, PIGH, SH3BP5L, NDUFA8, HAPLN2, TACC3, SOX2,
PLG, NDUFA2, H3C1, PDCD6IP, MEAF6, COP1, MED13L, UFM1, RNF168, IMPDH2, TOX4, FBLIM1, CNIH4, MYB, TTC19, UBR5, PFDN4, PSRC1, OR4N2, FAM168A, UBE2H, TBL1XR1, ATP5ME, FOXA1, LGALS9B,
TMSB4X, PRAMEF20, MRPL54, MAP2K2, LGALS9C, ZNF143, COQ5, TYRO3, ASPM, COMMD5, ERAL1, CTNNB1, SLC7A1, ANKRD10, SLC25A41, MEN1, CNOT2, ZZZ3, INSM1, RPRD1B, GSE1, PTP4A2, RHPN1, BIRC6, UQCRQ,
PPP4R3A, H4C1, UAP1, DHX30, FFAR4, KRABD5, GAL3ST4, MUC20, MINDY2, RARS2, DNAJB11, ASCL1, RPL41, PRKRIP1, RIN1, KRTAP4-3, UBE2S, USP18, TAF5L, RCOR1, BCAP31, INHBE, SLC38A2, TRIM54, RRP36,
TOR2A, MATN1, ZFP69, MTF1, ARL4D, LEMD3, ANGPTL6, OR4K1, PRRC2A, FAM229A, TBC1D10C, COIL, EIF4H, CBLN1, SMURF2, ZNF593, COX11, SGPP1, PTAR1, LIAS, DYRK1B, PCNX3, IPPK, PC, CELF5,
WDR26, YPEL1, UBA5, NDUFB4, NDUFB6, ZNF695, COASY, NDUFB2, NDUFS2, SOWAHC, RBM10, TRIM61, TAFAZZIN, HYCC2, ATP5MC1, ATP23, CNOT11, PPP6R3, CASC3, NMNAT1, SRRM2, PALM, COA5, RHBDF1, OR8A1,
PBX2, NABP2, KIAA2013, VPS4B, MED19, CTNNBIP1, VAV1, GUCD1, ZNF280A, JMJD6, RELA, H2BC3, SHLD2, TEAD1, CIT, SOX4, STMN1, MED10, LIN9, CEP290, CBX1, CYB561, SLC2A1, ENKD1, DET1,
IRS2, MRPL17, CCNE2, TNFRSF8, CKS2, RAB43, NASP, BAMBI, NAA38, MED24, ZDHHC18, PIK3CA, HOXC13, ARID2, BCS1L, TMEM97, H2AC8, C1QTNF4, MAF1, SERINC4, USP17L13, UCN, BRCA1, EPC1, KCNJ9,
ATP5IF1, E2F3, SMG8, COQ2, EXOC8, DROSHA, BRPF1, CCDC9, OR2T2, TIPRL, TMEM41B, NBL1, HIPK1, DOT1L, ZNF658, STRIP1, SUZ12, CRYGD, SDHB, HOXC10, SYNCRIP, FKBP1A, MZT2A, TMEM167A, UFL1,
TMSB10, KMT5B, MIB1, FOXA2, PTTG1, CTRB2, LIMD2, UBR2, COXFA4, CPAMD8, LST1, MT2A, OR1E2, KRTAP9-6, LRRC37A3, MRPS25, HSP90AA1, E2F1, KIF14
